xylan 1,4-beta-xylosidase activity
Bos taurus, Gene Ontology annotations

Catalysis of the hydrolysis of (1->4)-beta-D-xylans so as to remove successive D-xylose residues from the non-reducing termini.

Identifier: GO:0009044
Parent terms: is a xylanase activity
Aspect: molecular function
Evidence codes: IEA electronic annotation

Genes annotated directly (1):
- IDUA (alpha-L-iduronidase): enables, IEA
